ARL3
Homo sapiens, miEAA, miRTarBase mature

microRNAs (20):
hsa-miR-6875-3p hsa-miR-4680-5p hsa-miR-512-5p hsa-miR-320d hsa-miR-877-3p hsa-miR-103a-2-5p hsa-miR-320c hsa-miR-4660 hsa-miR-6736-3p hsa-miR-320b hsa-miR-4429 hsa-miR-6780a-3p hsa-miR-3646 hsa-miR-7111-3p hsa-miR-6881-3p hsa-miR-103a-3p hsa-miR-1976 hsa-miR-4778-3p hsa-miR-16-5p hsa-miR-320a-3p
